Organism: Schizosaccharomyces pombe
Source: PomBase single-locus phenotype annotations

Genes whose perturbation gives this phenotype (2):
- cta4 (P-type calcium transport ATPase Cta4): cta4delta (deletion, microscopy) PMID:22132152
- emp46 (lectin family glycoprotein receptor): emp43-KYLS4 (amino_acid_insertion, Not assayed or wild type, microscopy) PMID:41203586; emp43-AYL (amino_acid_mutation, Not assayed or wild type, microscopy) PMID:41203586

Further genes annotated to more specific terms (8):
- vps35 (retromer complex subunit Vps35)
- vps5 (retromer complex subunit Vps5)
- apl3 (AP-2 adaptor complex subunit Alp3)
- fsv1 (SNARE Stx8)
- vps17 (retromer complex subunit Vps17)
- vps10 (vacuolar protein sorting receptor vps10)
- apl1 (AP-2 adaptor complex subunit Apl1)
- snx3 (sorting nexin Snx3)

Phenotype: protein mislocalized to vacuole
A cell phenotype observed in the vegetative growth phase of the life cycle in which a protein that is not normally found in the vacuole is observed there.
Identifier: FYPO:0005514
Synonyms: ectopic protein localization to vacuole; protein mislocalised to vacuole; protein mislocalised to vacuole during vegetative growth; protein mislocalized to vacuole during vegetative growth
Parent terms: is a protein mislocalized to cytoplasm during vegetative growth
Child terms with annotated genes: protein mislocalized to vacuolar membrane (6); abolished protein localization to cell cortex, with protein mislocalized to vacuole, during vegetative growth (2)
